# BCL3 (BCL3 transcription coactivator)

Organism: Homo sapiens
Source: TransmiR v3, ChIP-seq

Level 1: binding at a predicted promoter (175):
hsa-let-7a-3, hsa-let-7b, hsa-mir-101-1, hsa-mir-101-2, hsa-mir-10392, hsa-mir-10393, hsa-mir-10394, hsa-mir-10396a, hsa-mir-10397, hsa-mir-10399, hsa-mir-103a-1, hsa-mir-10400, hsa-mir-10522, hsa-mir-10523, hsa-mir-106b, hsa-mir-107, hsa-mir-1179, hsa-mir-1180, hsa-mir-1184-1, hsa-mir-1184-2, hsa-mir-1184-3, hsa-mir-12119, hsa-mir-12122, hsa-mir-12127, hsa-mir-12130,
hsa-mir-12136, hsa-mir-1225, hsa-mir-1233-2, hsa-mir-1234, hsa-mir-1271, hsa-mir-1285-2, hsa-mir-129-2, hsa-mir-1296, hsa-mir-1302-10, hsa-mir-1302-2, hsa-mir-1302-3, hsa-mir-150, hsa-mir-1538, hsa-mir-181c, hsa-mir-181d, hsa-mir-1843, hsa-mir-190a, hsa-mir-197, hsa-mir-2355, hsa-mir-2392, hsa-mir-23b, hsa-mir-24-1, hsa-mir-2467, hsa-mir-25, hsa-mir-26a-1,
hsa-mir-27b, hsa-mir-29a, hsa-mir-29b-1, hsa-mir-3128, hsa-mir-3143, hsa-mir-3153, hsa-mir-3159, hsa-mir-3178, hsa-mir-3180-1, hsa-mir-3180-2, hsa-mir-3180-3, hsa-mir-3180-4, hsa-mir-3180-5, hsa-mir-3183, hsa-mir-3184, hsa-mir-3188, hsa-mir-3190, hsa-mir-3195, hsa-mir-3196, hsa-mir-3198-2, hsa-mir-330, hsa-mir-337, hsa-mir-33b, hsa-mir-3619, hsa-mir-3648-2,
hsa-mir-3661, hsa-mir-3664, hsa-mir-3671, hsa-mir-3675, hsa-mir-3678, hsa-mir-3681, hsa-mir-3913-1, hsa-mir-3913-2, hsa-mir-3919, hsa-mir-3921, hsa-mir-3925, hsa-mir-4278, hsa-mir-4317, hsa-mir-4425, hsa-mir-4440, hsa-mir-4441, hsa-mir-4486, hsa-mir-4493, hsa-mir-4496, hsa-mir-4499, hsa-mir-4514, hsa-mir-4519, hsa-mir-4520-2, hsa-mir-4522, hsa-mir-4530,
hsa-mir-4645, hsa-mir-4659b, hsa-mir-4660, hsa-mir-4663, hsa-mir-4678, hsa-mir-4683, hsa-mir-4690, hsa-mir-4712, hsa-mir-4716, hsa-mir-4726, hsa-mir-4728, hsa-mir-4734, hsa-mir-4737, hsa-mir-4753, hsa-mir-4754, hsa-mir-4755, hsa-mir-4757, hsa-mir-4763, hsa-mir-4785, hsa-mir-4793, hsa-mir-4795, hsa-mir-4796, hsa-mir-483, hsa-mir-492, hsa-mir-5087,
hsa-mir-5188, hsa-mir-5194, hsa-mir-548s, hsa-mir-548v, hsa-mir-555, hsa-mir-5584, hsa-mir-564, hsa-mir-568, hsa-mir-5692c-2, hsa-mir-5693, hsa-mir-5696, hsa-mir-5703, hsa-mir-5787, hsa-mir-6073, hsa-mir-6077, hsa-mir-6081, hsa-mir-6132, hsa-mir-626, hsa-mir-629, hsa-mir-639, hsa-mir-6511a-2, hsa-mir-6529, hsa-mir-658, hsa-mir-665, hsa-mir-670,
hsa-mir-6727, hsa-mir-6728, hsa-mir-6770-2, hsa-mir-6772, hsa-mir-6773, hsa-mir-6774, hsa-mir-6777, hsa-mir-6796, hsa-mir-6815, hsa-mir-6854, hsa-mir-6859-2, hsa-mir-6872, hsa-mir-6877, hsa-mir-6889, hsa-mir-7-2, hsa-mir-7-3, hsa-mir-7112, hsa-mir-718, hsa-mir-759, hsa-mir-7845, hsa-mir-8071-1, hsa-mir-8076, hsa-mir-93, hsa-mir-9851, hsa-mir-9898

Level 2: binding at a promoter supported by high-throughput data (318):
hsa-mir-378j hsa-mir-1244-1 hsa-mir-593 hsa-mir-3121 hsa-mir-6862-1 hsa-mir-6070 hsa-mir-5088 hsa-mir-5582 hsa-mir-4438 hsa-mir-30d hsa-mir-548k hsa-mir-548aw hsa-mir-6869 hsa-mir-3679 hsa-mir-630 hsa-mir-6506 hsa-mir-671 hsa-mir-6515 hsa-mir-1255b-2 hsa-mir-6797 hsa-mir-4706 hsa-mir-607 hsa-mir-6779 hsa-mir-612 hsa-mir-8085
hsa-mir-641 hsa-mir-4786 hsa-mir-1307 hsa-mir-4326 hsa-mir-562 hsa-mir-6894 hsa-mir-6888 hsa-mir-7706 hsa-mir-4803 hsa-mir-1302-4 hsa-mir-6830 hsa-mir-4512 hsa-mir-4669 hsa-mir-181b-2 hsa-mir-4292 hsa-mir-23a hsa-mir-7114 hsa-mir-3605 hsa-mir-5697 hsa-mir-183 hsa-mir-6831 hsa-mir-3944 hsa-mir-659 hsa-mir-30a hsa-mir-3652
hsa-mir-6821 hsa-mir-6859-1 hsa-mir-1914 hsa-mir-6785 hsa-mir-4658 hsa-mir-6837 hsa-mir-6819 hsa-mir-4651 hsa-mir-4498 hsa-mir-1294 hsa-mir-5687 hsa-mir-4804 hsa-mir-632 hsa-mir-6781 hsa-mir-5091 hsa-mir-542 hsa-mir-6861 hsa-mir-4646 hsa-mir-1292 hsa-mir-6787 hsa-mir-591 hsa-mir-6848 hsa-mir-103a-2 hsa-mir-3138 hsa-mir-621
hsa-mir-1539 hsa-mir-4444-1 hsa-mir-3651 hsa-mir-6804 hsa-mir-6758 hsa-mir-6783 hsa-mir-27a hsa-mir-6843 hsa-mir-450a-1 hsa-mir-3134 hsa-mir-5047 hsa-mir-3189 hsa-mir-3122 hsa-mir-6751 hsa-mir-151a hsa-mir-7974 hsa-mir-6802 hsa-mir-6859-3 hsa-mir-365b hsa-mir-155 hsa-mir-191 hsa-mir-3912 hsa-mir-548n hsa-mir-3677 hsa-mir-4315-1
hsa-mir-4504 hsa-mir-1248 hsa-mir-5094 hsa-mir-6747 hsa-mir-30b hsa-mir-1252 hsa-mir-6748 hsa-mir-4523 hsa-mir-4672 hsa-mir-664a hsa-mir-193a hsa-mir-582 hsa-mir-1293 hsa-mir-6850 hsa-mir-340 hsa-mir-484 hsa-mir-765 hsa-mir-4727 hsa-mir-7-1 hsa-mir-6820 hsa-mir-3177 hsa-mir-6511a-1 hsa-mir-6734 hsa-mir-33a hsa-mir-762
hsa-mir-6840 hsa-mir-3157 hsa-mir-6855 hsa-mir-5089 hsa-mir-581 hsa-mir-4745 hsa-mir-6849 hsa-mir-4648 hsa-mir-4506 hsa-mir-6732 hsa-mir-4742 hsa-mir-6741 hsa-mir-4723 hsa-mir-6895 hsa-mir-7161 hsa-mir-6832 hsa-mir-3064 hsa-mir-4511 hsa-mir-423 hsa-mir-711 hsa-mir-3614 hsa-mir-4680 hsa-mir-4642 hsa-mir-1825 hsa-mir-4485
hsa-mir-7111 hsa-mir-4738 hsa-mir-3655 hsa-mir-2909 hsa-mir-3620 hsa-mir-3127 hsa-mir-6511b-2 hsa-mir-3936 hsa-mir-320a hsa-mir-3155a hsa-mir-1277 hsa-mir-647 hsa-mir-6870 hsa-mir-6780a hsa-mir-5009 hsa-mir-6801 hsa-mir-424 hsa-mir-4779 hsa-mir-6862-2 hsa-mir-634 hsa-mir-31 hsa-mir-4750 hsa-mir-6755 hsa-mir-6770-3 hsa-mir-4720
hsa-mir-4751 hsa-mir-6865 hsa-mir-4725 hsa-mir-6803 hsa-mir-4771-2 hsa-mir-642a hsa-mir-769 hsa-mir-939 hsa-mir-6798 hsa-mir-590 hsa-let-7g hsa-mir-7847 hsa-mir-4657 hsa-mir-553 hsa-mir-6856 hsa-mir-6851 hsa-mir-425 hsa-mir-5581 hsa-mir-4721 hsa-mir-4633 hsa-mir-6805 hsa-mir-210 hsa-mir-182 hsa-mir-4685 hsa-mir-548al
hsa-mir-3973 hsa-mir-4644 hsa-mir-4774 hsa-let-7i hsa-mir-4688 hsa-mir-4434 hsa-mir-6761 hsa-mir-7109 hsa-mir-7705 hsa-mir-4451 hsa-mir-628 hsa-mir-616 hsa-mir-503 hsa-mir-1288 hsa-mir-554 hsa-mir-30e hsa-mir-6847 hsa-mir-2278 hsa-mir-3164 hsa-mir-4775 hsa-mir-30c-1 hsa-mir-3193 hsa-mir-6868 hsa-mir-96 hsa-mir-378d-2
hsa-mir-6762 hsa-mir-644a hsa-mir-744 hsa-mir-4459 hsa-mir-3130-2 hsa-mir-4730 hsa-mir-3680-1 hsa-mir-6884 hsa-mir-625 hsa-mir-6807 hsa-mir-21 hsa-mir-499a hsa-mir-4707 hsa-mir-5096 hsa-mir-6516 hsa-mir-3150a hsa-mir-8077 hsa-mir-4765 hsa-mir-558 hsa-mir-4503 hsa-mir-6826 hsa-mir-1278 hsa-mir-3939 hsa-mir-3615 hsa-mir-4534
hsa-mir-450b hsa-mir-7851 hsa-mir-6719 hsa-mir-5690 hsa-mir-146a hsa-mir-2116 hsa-mir-6739 hsa-mir-3680-2 hsa-mir-6776 hsa-mir-30c-2 hsa-mir-3142 hsa-mir-6844 hsa-mir-6766 hsa-mir-6512 hsa-mir-6866 hsa-mir-636 hsa-mir-6770-1 hsa-mir-4315-2 hsa-mir-589 hsa-mir-6513 hsa-mir-4668 hsa-mir-6125 hsa-mir-1304 hsa-mir-491 hsa-mir-6514
hsa-mir-4515 hsa-mir-324 hsa-mir-1285-1 hsa-mir-6743 hsa-mir-1237 hsa-mir-6878 hsa-mir-937 hsa-mir-5010 hsa-mir-548at hsa-mir-877 hsa-mir-4782 hsa-mir-181a-2 hsa-mir-6753 hsa-mir-5192 hsa-mir-4482 hsa-mir-637 hsa-mir-6864 hsa-mir-5695 hsa-mir-6827 hsa-mir-6806 hsa-mir-6812 hsa-mir-6893 hsa-mir-2110 hsa-mir-544b hsa-mir-1291
hsa-mir-24-2 hsa-mir-2277 hsa-mir-4307 hsa-mir-643 hsa-mir-5000 hsa-mir-6835 hsa-mir-6511b-1 hsa-mir-4639 hsa-mir-450a-2 hsa-mir-1254-1 hsa-mir-6882 hsa-mir-6775 hsa-mir-5001 hsa-mir-940 hsa-mir-6780b hsa-mir-6752 hsa-mir-614 hsa-mir-586
